Set: abnormal hippocampus pyramidal cell morphology
Species: Mus musculus (genes given as human orthologs)
Database: Harmonizome dataset MPO Gene-Phenotype Associations
Description: any structural anomaly of a multipolar projection neuron in the hippocampus pyramidal cell layer; pyramidal cells have a pyramid-shaped soma with the apex and an apical dendrite pointed toward the pial surface and other dendrites and an axon emerging from the base; the axons may have local collaterals but also project outside their cortical region (Mammalian Phenotype Ontology, MP_0009940)
Link: http://www.informatics.jax.org/searches/Phat.cgi?id=MP:0009940
Set type: phenotype
Association: gene-phenotype associations from phenotyping studies of knockout mice
Measurement: association by various assays depending on phenotype

Genes (44):
- KCNJ6 (potassium inwardly rectifying channel subfamily J member 6)
- CSF1 (colony stimulating factor 1)
- FMR1 (fragile X messenger ribonucleoprotein 1)
- ISLR2 (immunoglobulin superfamily containing leucine rich repeat 2)
- FUS (FUS DNA/RNA binding protein)
- DLG4 (discs large MAGUK scaffold protein 4)
- TRIB2 (tribbles pseudokinase 2)
- CACNG8 (calcium voltage-gated channel auxiliary subunit gamma 8)
- POU1F1 (POU class 1 homeobox 1)
- SHANK1 (SH3 and multiple ankyrin repeat domains 1)
- SYNGAP1 (synaptic Ras GTPase activating protein 1)
- DAB1 (DAB adaptor protein 1)
- TUBA1A (tubulin alpha 1a)
- CRMP1 (collapsin response mediator protein 1)
- ATP1A3 (ATPase Na+/K+ transporting subunit alpha 3)
- CLCN3 (Cl-/H+ antiporter 3)
- CDK5R1 (cyclin dependent kinase 5 regulatory subunit 1)
- HDAC2 (histone deacetylase 2)
- FYN (FYN proto-oncogene, Src family tyrosine kinase)
- ARPC3 (actin related protein 2/3 complex subunit 3)
- CTNND1 (catenin delta 1)
- LYST (lysosomal trafficking regulator)
- DPYSL4 (dihydropyrimidinase like 4)
- CPEB3 (cytoplasmic polyadenylation element binding protein 3)
- CTNNA2 (catenin alpha 2)
- EPG5 (ectopic P-granules 5 autophagy tethering factor)
- SLC1A2 (solute carrier family 1 member 2)
- KLF7 (KLF transcription factor 7)
- KLK8 (kallikrein related peptidase 8)
- USP14 (ubiquitin specific peptidase 14)
- MAPT (microtubule associated protein tau)
- ABI2 (abl interactor 2)
- C1QA (complement C1q A chain)
- CD81 (CD81 molecule)
- NR4A3 (nuclear receptor subfamily 4 group A member 3)
- EHMT1 (euchromatic histone lysine methyltransferase 1)
- APC2 (APC regulator of Wnt signaling pathway 2)
- KALRN (kalirin RhoGEF kinase)
- EFNA3 (ephrin A3)
- SYN1 (synapsin I)
- CLN3 (CLN3 lysosomal/endosomal transmembrane protein, battenin)
- EIF4EBP2 (eukaryotic translation initiation factor 4E binding protein 2)
- NDEL1 (nudE neurodevelopment protein 1 like 1)
- STAM (signal transducing adaptor molecule)
